decreased cell population growth at high temperature (part 1 of 2)
Schizosaccharomyces pombe, PomBase single-locus phenotype annotations

A cell population phenotype in which the growth of a population of cells is decreased relative to normal in the vegetative growth phase of the life cycle at high temperatures.

Identifier: FYPO:0000082
Synonyms: decreased vegetative cell population growth at high temperature; reduced growth at high temperature
Parent terms: is a decreased vegetative cell population growth
Child terms with annotated genes: sensitive to heat shock (17)

Genes whose perturbation gives this phenotype (419):
- abp2: abp2delta (deletion, cell growth assay) PMID:9488484
- acp1: acp1delta (deletion, cell growth assay) PMID:37787768
- ada2: ada2delta (deletion, cell growth assay) PMID:21642955
- ags1: mok1-664 (amino_acid_mutation, Not assayed or wild type, cell growth assay) PMID:22891259
- aha1 (chaperone activator Aha1): aha1delta (deletion, cell growth assay) PMID:37787768
- alg5: alg5delta (deletion, cell growth assay) PMID:37787768
- alg6: alg6delta (deletion, microscopy) PMID:23697806
- alp13 (Clr6 histone deacetylase complex, chromodomain subunit Alp13/Eaf3): alp13delta (deletion, cell growth assay) PMID:12773392
- alp41: alp41-5 (amino_acid_mutation, Not assayed or wild type, cell growth assay) PMID:23576550; alp41-14 (amino_acid_mutation, Not assayed or wild type, cell growth assay) PMID:23576550; alp41-8 (amino_acid_mutation, Not assayed or wild type, cell growth assay) PMID:23576550
- amo1: amo1delta (deletion, cell growth assay) PMID:24637836
- ams2: ams2::ura4 (disruption, Null, cell growth assay) PMID:12535531
- ani1: ani1delta (deletion, cell growth assay) PMID:37787768
- apl2: apl2-i1 (unknown, Not assayed or wild type, cell growth assay) PMID:19624755; apl2delta (deletion, cell growth assay) PMID:37787768; apl2delta (deletion, cell growth assay) PMID:19624755
- apl4: apl4delta (deletion, cell growth assay) PMID:19624755
- apm1: apm1-1 (partial_amino_acid_deletion, Not assayed or wild type, cell growth assay) PMID:19624755; apm1delta (deletion, cell growth assay) PMID:19624755
- arg11: arg11delta (deletion, cell growth assay) PMID:37787768
- arg12: arg12delta (deletion, cell growth assay) PMID:37787768
- arp3: arp3-c1 (amino_acid_mutation, Not assayed or wild type, cell growth assay) PMID:10388810
- arp42: arp42delta (deletion, cell growth assay) PMID:18622392
- arp8: arp8-4A (amino_acid_mutation, Not assayed or wild type, cell growth assay) PMID:39387272; arp8::ura4+ (disruption, Not assayed or wild type, cell growth assay) PMID:39387272
- arp9: arp9delta (deletion, cell growth assay) PMID:18622392
- asf1: asf1-33 (amino_acid_mutation, cell growth assay) PMID:21324894; asf1-30 (amino_acid_mutation, Not assayed or wild type, cell growth assay) PMID:39878217; asf1-30 (amino_acid_mutation, cell growth assay) PMID:21324894; 2 more
- asp1: asp1-delta1 (partial_amino_acid_deletion, Knockdown, cell growth assay) PMID:10388810; asp1(1-385) (partial_amino_acid_deletion, Not assayed or wild type, cell growth assay) PMID:41974504; asp1(1-385) (partial_amino_acid_deletion, Not assayed or wild type, cell growth assay) PMID:38133430; 10 more
- atd1: atd1delta (deletion, cell growth assay) PMID:37787768
- atf1: atf1-10D/E (amino_acid_mutation, Ectopic, cell growth assay) PMID:38289024; atf1delta (deletion, cell growth assay) PMID:37787768
- atg13: atg13delta (deletion, cell growth assay) PMID:38269097
- atg6: atg6delta (deletion, cell growth assay) PMID:31941401
- atm1: atm1delta (deletion, cell growth assay) PMID:16849797
- atp12: atp12delta (deletion, cell growth assay) PMID:37787768
- bag101: bag101-BAG (partial_amino_acid_deletion, Overexpression, cell growth assay) PMID:27966061; bag101+ (wild_type, Overexpression, cell growth assay) PMID:27966061
- bag102: bag102+ (wild_type, Overexpression, cell growth assay) PMID:27966061; bag102-BAG (partial_amino_acid_deletion, Overexpression, cell growth assay) PMID:27966061
- bgs1: cps1-191 (unknown, Not assayed or wild type, cell growth assay) PMID:27974503; cps1-191 (unknown, Not assayed or wild type, cell growth assay) PMID:39156640; cps1-12 (unknown, Not assayed or wild type, cell growth assay) PMID:22891259; 1 more
- bgs3: bgs3-1 (amino_acid_mutation, Not assayed or wild type, microscopy) PMID:42786154
- bgs4: cwg1-2 (unknown, Not assayed or wild type, cell growth assay) PMID:25977474; cwg1-1 (unknown, microscopy) PMID:1828464
- blt1: blt1delta (deletion, cell growth assay) PMID:24790095
- brl2: brl2delta (deletion, cell growth assay) PMID:37787768
- bst1: bst1delta (deletion, cell growth assay) PMID:37787768
- bud23: bud23delta (deletion, cell growth assay) PMID:37787768
- bzz1: bzz1delta (deletion, cell growth assay) PMID:21885283
- cam1: cam1-E4 (amino_acid_mutation, Overexpression, cell growth assay) PMID:7657644; cam1-E14 (amino_acid_mutation, Not assayed or wild type, cell growth assay) PMID:9264467; cam1-E34 (amino_acid_mutation, Overexpression, cell growth assay) PMID:7657644; 2 more
- cap1: cap1-513-551 (partial_amino_acid_deletion, Not assayed or wild type, cell growth assay) PMID:1550959; cap1delta::ura4+ (partial_amino_acid_deletion, Not assayed or wild type, cell growth assay) PMID:1550959
- cay1: cay1delta (deletion, cell growth assay) PMID:37787768
- cbm1: cbm1delta (deletion, cell growth assay) PMID:37787768
- cdc10: cdc10-K28 (amino_acid_mutation, Not assayed or wild type, cell growth assay) PMID:1406591; cdc10-C4 (partial_amino_acid_deletion, Not assayed or wild type, cell growth assay) PMID:1406591; cdc10-V50 (amino_acid_mutation, Not assayed or wild type, cell growth assay) PMID:1406591; 5 more
- cdc11: cdc11-B1 (amino_acid_mutation, Not assayed or wild type, cell growth assay) PMID:40027523; cdc11-A7 (amino_acid_mutation, Not assayed or wild type, cell growth assay) PMID:40027523; cdc11-119 (unknown, Not assayed or wild type, cell growth assay) PMID:20876564; 5 more
- cdc12: cdc12-112 (amino_acid_mutation, Not assayed or wild type, cell growth assay) PMID:31116668; cdc12-112 (amino_acid_mutation, Not assayed or wild type, cell growth assay) PMID:25977474; cdc12-112 (amino_acid_mutation, Not assayed or wild type, cell growth assay) PMID:25451933
- cdc14: cdc14-SE2 (amino_acid_mutation, Not assayed or wild type, cell growth assay) PMID:38989013; cdc14-118 (amino_acid_mutation, Not assayed or wild type, cell growth assay) PMID:20876564; cdc14-118 (amino_acid_mutation, Not assayed or wild type, cell growth assay) PMID:38989013; 1 more
- cdc15 (F-BAR domain protein Cdc15): cdc15-C5 (nucleotide_mutation, Not assayed or wild type, cell growth assay) PMID:40114852; cdc15-140 (unknown, Not assayed or wild type, cell growth assay) PMID:26776521; cdc15-140 (unknown, Not assayed or wild type, cell growth assay) PMID:20876564; 4 more
- cdc16: cdc16-116 (amino_acid_mutation, Not assayed or wild type, cell growth assay) PMID:20876564; cdc16-116 (amino_acid_mutation, Not assayed or wild type, cell growth assay) PMID:38989013; cdc16-116 (amino_acid_mutation, Not assayed or wild type, cell growth assay) PMID:23874188; 2 more
- cdc2: cdc2-M55 (unknown, Not assayed or wild type, cell growth assay) PMID:16453733; cdc2-M26 (amino_acid_mutation, Not assayed or wild type, cell growth assay) PMID:16453733; cdc2-L7 (amino_acid_mutation, Not assayed or wild type, cell growth assay) PMID:16453733; 2 more
- cdc20: cdc20-P7 (unknown, cell growth assay) PMID:21725325
- cdc23: cdc23-M36 (amino_acid_mutation, Not assayed or wild type, cell growth assay) PMID:11606526; cdc23-M36 (amino_acid_mutation, Not assayed or wild type, cell growth assay) PMID:12185500; cdc23-M30 (nucleotide_mutation, Not assayed or wild type, cell growth assay) PMID:11606526; 1 more
- cdc25: cdc25-22 (amino_acid_mutation, Not assayed or wild type, cell growth assay) PMID:20974849
- cdc28: prp8-1 (unknown, Not assayed or wild type, cell growth assay) PMID:9003295
- cdc3: cdc3-124 (amino_acid_mutation, Not assayed or wild type, cell growth assay) PMID:10388810
- cdc4: cdc4-M1M2 (nucleotide_mutation, Not assayed or wild type, cell growth assay) PMID:19279143
- cdc42: cdc42-L160S (amino_acid_mutation, Not assayed or wild type, cell growth assay) PMID:23060961; cdc42-1625 (unknown, Not assayed or wild type, cell growth assay) PMID:18256290
- cdc45 (DNA replication pre-initiation complex subunit Cdc45): sna41-912 (unknown, Not assayed or wild type, cell growth assay) PMID:9619628
- cdc48: cdc48-353 (amino_acid_mutation, Not assayed or wild type, cell growth assay) PMID:25658828
- cdc7: cdc7-i10 (partial_amino_acid_deletion, Not assayed or wild type, cell growth assay) PMID:12354095; cdc7-24 (unknown, Not assayed or wild type, cell growth assay) PMID:20876564; cdc7-24 (unknown, Not assayed or wild type, cell growth assay) PMID:12354095
- cdc73: cdc73delta (deletion, cell growth assay) PMID:37787768
- cdk9: cdk9-T212A (amino_acid_mutation, Not assayed or wild type, cell growth assay) PMID:16428435
- ceg1 (mRNA guanylyltransferase Ceg1): pce1-R157E (amino_acid_mutation, Not assayed or wild type, cell growth assay) PMID:24939935; pce1-G164A (amino_acid_mutation, Not assayed or wild type, cell growth assay) PMID:24939935; pce1-G164T (amino_acid_mutation, Not assayed or wild type, cell growth assay) PMID:24939935; 4 more
- cfr1: cfr1delta (deletion, cell growth assay) PMID:27974503
- ckk2: ckk2delta (deletion, cell growth assay) PMID:37787768
- clc1 (clathrin light chain Clc1): clc1-232 (unknown, Not assayed or wild type, cell growth assay) PMID:27974503; git9-232 (partial_amino_acid_deletion, Not assayed or wild type, cell growth assay) PMID:2157626
- clp1: clp1delta (deletion, cell growth assay) PMID:15128870
- clr6: clr6-1 (amino_acid_mutation, Not assayed or wild type, microscopy) PMID:12773392
- cmk1: cmk1delta (deletion, cell growth assay) PMID:15821139
- cnb1: cnb1delta (deletion, cell growth assay) PMID:23956092
- cnp1 (centromere-specific histone H3 CENP-A): cnp1-GFP (fusion_or_chimera, Not assayed or wild type, cell growth assay) PMID:34849791; cnp1-1 (amino_acid_mutation, cell growth assay) PMID:21324894; cnp1-1 (amino_acid_mutation, Not assayed or wild type, cell growth assay) PMID:35970865
- coq4: coq4delta (deletion, cell growth assay) PMID:37787768
- coq5: coq5delta (deletion, cell growth assay) PMID:37787768
- coq6: coq6delta (deletion, cell growth assay) PMID:37787768
- cpc2: cpc2delta (deletion, cell growth assay) PMID:10805744; cpc2delta (deletion, cell growth assay) PMID:20974849
- cph1: cph1delta (deletion, cell growth assay) PMID:37787768
- cpp1: cpp1delta (deletion, cell growth assay) PMID:10617635
- crm1: caf7-ts (unknown, Not assayed or wild type, cell growth assay) PMID:8569688; crm1-RC1-6 (amino_acid_mutation, Not assayed or wild type, cell growth assay) PMID:11318103; crm1-14R (unknown, cell growth assay) PMID:8569688; 1 more
- csk1: csk1delta (deletion, cell growth assay) PMID:9857180
- cti6 (Rpd3L histone deacetylase complex PHD finger subunit Cti6): cti6delta (deletion, cell growth assay) PMID:37787768
- ctu1: ctu1-C142A,C145A (amino_acid_mutation, Not assayed or wild type, cell growth assay) PMID:18391219; ctu1-K62A,D63A (amino_acid_mutation, Not assayed or wild type, cell growth assay) PMID:18391219; ctu1delta (deletion, cell growth assay) PMID:18391219
- ctu2 (cytosolic thiouridylase subunit Ctu2): ctu2delta (deletion, cell growth assay) PMID:37787768; ctu2delta (deletion, cell growth assay) PMID:18391219
- cut1: cut1-693 (amino_acid_mutation, Not assayed or wild type, cell growth assay) PMID:30072439
- cut2: cut2-364 (partial_amino_acid_deletion, Not assayed or wild type, cell growth assay) PMID:30072439
- cut7: cut7-446 (amino_acid_mutation, Knockdown, cell growth assay) PMID:32441227
- cut8: cut8delta (deletion, cell growth assay) PMID:21091378; cut8-563 (amino_acid_mutation, Not assayed or wild type, cell growth assay) PMID:12553909; cut8-563 (amino_acid_mutation, Not assayed or wild type, cell growth assay) PMID:8065367
- cut9: cut9-665 (amino_acid_mutation, Not assayed or wild type, cell growth assay) PMID:35970865
- cwf2 (active spliceosome conformation promoter Cwf2): prp3-5 (unknown, Not assayed or wild type, cell growth assay) PMID:9003295; prp3-3 (unknown, Not assayed or wild type, cell growth assay) PMID:9003295; prp3-4 (unknown, Not assayed or wild type, cell growth assay) PMID:9003295
- cwg2: cwg2-1 (amino_acid_mutation, microscopy) PMID:1828464
- cwh43: cwh43-G753R (amino_acid_mutation, Not assayed or wild type, cell growth assay) PMID:30072439; cwh43-W605->stop (partial_amino_acid_deletion, Not assayed or wild type, cell growth assay) PMID:30072439; cwh43-N418K (amino_acid_mutation, Not assayed or wild type, cell growth assay) PMID:30072439
- cyc1 (cytochrome c): cyc1delta (deletion, cell growth assay) PMID:37787768
- cyc3: cyc3delta (deletion, cell growth assay) PMID:37787768
- dbl6: dbl6delta (deletion, cell growth assay) PMID:37787768
- dbr1: dbr1delta (deletion, cell growth assay) PMID:30810475; dbr1delta (deletion, cell growth assay) PMID:9001235
- dcr1: dcr1delta (deletion, cell growth assay) PMID:12482946
- dhp1: dhp1delta867-991 (partial_amino_acid_deletion, Not assayed or wild type, cell growth assay) PMID:11238999
- did2: did2delta (deletion, cell growth assay) PMID:37787768
- dml1: dml1delta (deletion, cell growth assay) PMID:37787768
- dre4 (splicing-associated factor Dre4): dre4delta (deletion, cell growth assay) PMID:37787768
- dsc1: dsc1delta (deletion, cell growth assay) PMID:37787768
- dsc4: dsc4delta (deletion, cell growth assay) PMID:37787768
- dss1: rpn15-UBS-II (amino_acid_mutation, Not assayed or wild type, cell growth assay) PMID:25306921; dss1delta (deletion, cell growth assay) PMID:30355493; dss1delta (deletion, cell growth assay) PMID:10373512; 2 more
- eca39: eca39delta (deletion, cell growth assay) PMID:37787768
- egd2: egd2delta (deletion, cell growth assay) PMID:37787768
- elp1: elp1delta (deletion, cell growth assay) PMID:22768388
- elp3: elp3delta (deletion, cell growth assay) PMID:22768388; elp3delta (deletion, cell growth assay) PMID:23874237
- elp4: elp4delta (deletion, cell growth assay) PMID:22768388
- elp5: elp5delta (deletion, cell growth assay) PMID:37787768
- elp6: elp6delta (deletion, cell growth assay) PMID:22768388
- end4 (clathrin adaptor End4): end4delta (deletion, cell growth assay) PMID:27974503; end4delta (deletion, cell growth assay) PMID:15300681
- erh1: erh1-I11R,L13R (amino_acid_mutation, Not assayed or wild type, cell growth assay) PMID:31974447; erh1delta (deletion, cell growth assay) PMID:31974447
- eso1: eso1-pim (amino_acid_mutation, Not assayed or wild type, microscopy) PMID:28343969; eso1-W804G (amino_acid_mutation, Not assayed or wild type, cell growth assay) PMID:23050226
- ess1: ess1delta (deletion, cell growth assay) PMID:30280012
- exo70: exo70delta (deletion, cell growth assay) PMID:37787768; exo70delta (deletion, cell growth assay) PMID:25724972
- fbh1: fbh1+ (wild_type, Overexpression, cell growth assay) PMID:22292001
- fil1: fil1delta (deletion, cell growth assay) PMID:32841241
- fin1: fin1delta (deletion, cell growth assay) PMID:37787768
- fkh1: fkh1delta (deletion, cell growth assay) PMID:38269097
- fkh2: fkh2delta (deletion, cell growth assay) PMID:15302827
- flx1: flx1delta (deletion, cell growth assay) PMID:37787768
- fmc1: fmc1delta (deletion, cell growth assay) PMID:37787768
- fnx1: fnx1+ (wild_type, Overexpression, cell growth assay) PMID:9710608
- for3: for3delta (deletion, cell growth assay) PMID:37787768
- frg1: frg1delta (deletion, cell growth assay) PMID:37787768
- gad8: gad8delta (deletion, cell growth assay) PMID:12805221; gad8-T387A (amino_acid_mutation, Not assayed or wild type, cell growth assay) PMID:24247430; gad8-T387A (amino_acid_mutation, Not assayed or wild type, cell growth assay) PMID:12805221; 4 more
- gap1: gap1delta (deletion, cell growth assay) PMID:37787768
- gas1: gas1-1 (amino_acid_mutation, Not assayed or wild type, cell growth assay) PMID:38511077; gas1-2 (amino_acid_mutation, Not assayed or wild type, cell growth assay) PMID:38511077
- gcn5: gcn5delta (deletion, cell growth assay) PMID:21642955; gcn5delta (deletion, cell growth assay) PMID:23874237; gcn5delta (deletion, cell growth assay) PMID:38718864
- gef2: gef2delta (deletion, cell growth assay) PMID:37787768
- ght8: ght8delta (deletion, cell growth assay) PMID:37787768
- git7: git7-235 (amino_acid_mutation, Not assayed or wild type, cell growth assay) PMID:2157626
- gms1: gms1delta (deletion, cell growth assay) PMID:21098516
- gtr2: gtr2delta (deletion, cell growth assay) PMID:23934889
- gyp10 (GTPase-activating protein Gyp10): gyp10delta (deletion, cell growth assay) PMID:37787768
- hal4: hal4delta (deletion, cell growth assay) PMID:37787768
- hem14: hem14delta (deletion, cell growth assay) PMID:37787768
- hfi1: hfi1delta (deletion, cell growth assay) PMID:21642955
- hhp1: hhp1delta (deletion, cell growth assay) PMID:15821139; hhp1delta (deletion, cell growth assay) PMID:39387272
- his2 (histidinol dehydrogenase His2): his2delta (deletion, cell growth assay) PMID:37787768
- hmg1: hmg1-1 (partial_amino_acid_deletion, Not assayed or wild type, cell growth assay) PMID:23145048
- hsf1: hsf1delta476-609 (partial_amino_acid_deletion, Not assayed or wild type, cell growth assay) PMID:10071222; hsf1delta411-504 (partial_amino_acid_deletion, Not assayed or wild type, cell growth assay) PMID:10071222; hsf1delta505-609 (partial_amino_acid_deletion, Not assayed or wild type, cell growth assay) PMID:10071222
- hsp104: hsp104delta (deletion, cell growth assay) PMID:24035542
- hsp9 (lipid-binding protein Hsp9): hsp9delta (deletion, cell growth assay) PMID:22182414
- hsp90: git10-201 (amino_acid_mutation, Not assayed or wild type, cell growth assay) PMID:18430926
- htb1: htb1-G52D (amino_acid_mutation, Not assayed or wild type, cell growth assay) PMID:40402811; htb1-G52D (amino_acid_mutation, Not assayed or wild type, cell growth assay) PMID:38718864; htb1-P102L (amino_acid_mutation, Not assayed or wild type, cell growth assay) PMID:40402811; 10 more
- iec1 (Ino80 complex subunit Iec1): iec1delta (deletion, cell growth assay) PMID:19933844
- ies2: ies2delta (deletion, cell growth assay) PMID:37787768
- imp2: imp2-c3 (nucleotide_mutation, Not assayed or wild type, cell growth assay) PMID:41203586; imp2delta (deletion, cell growth assay) PMID:26776521
- imt2: imt2delta (deletion, cell growth assay) PMID:37792890
- ire1: ire1delta (deletion, cell growth assay) PMID:15821139
- iss9 (nuclear export factor): iss9delta (deletion, cell growth assay) PMID:23980030
- its3: its3-1 (amino_acid_mutation, Not assayed or wild type, cell growth assay) PMID:34349749
- its8: its8-1 (amino_acid_mutation, Not assayed or wild type, cell growth assay) PMID:22848669
- iws1 (transcription elongation factor complex subunit Iws1): iws1delta (deletion, cell growth assay) PMID:21844224
- kin1: kin1delta (deletion, cell growth assay) PMID:37787768; kin1delta (deletion, cell growth assay) PMID:15821139; kin1delta (deletion, cell growth assay) PMID:20624220
- krp1: krp1-F425S (amino_acid_mutation, Not assayed or wild type, cell growth assay) PMID:10931354
- ksg1 (serine/threonine protein kinase Ksg1): ksg1-as (amino_acid_mutation, Not assayed or wild type, cell growth assay) PMID:39476757; ksg1-208 (amino_acid_mutation, Not assayed or wild type, cell growth assay) PMID:10071224
- lac1: lac1delta (deletion, cell growth assay) PMID:35008733
- lkh1 (dual-specificity): lkh1delta (deletion, cell growth assay) PMID:15821139
- lon1: lon1delta (deletion, cell growth assay) PMID:21354177
- lsd1: lsd1-deltaC (partial_amino_acid_deletion, Knockdown, cell growth assay) PMID:32295063; lsd1-ao-deltaC (amino_acid_deletion_and_mutation, Not assayed or wild type, cell growth assay) PMID:32295063
- lsd2: lsd2-deltaC (partial_amino_acid_deletion, Knockdown, cell growth assay) PMID:32295063
- lsk1: lsk1delta (deletion, cell growth assay) PMID:20605454; lsk1delta (deletion, cell growth assay) PMID:22912768
- maf1: maf1delta (deletion, cell growth assay) PMID:38269097
- mak2: mak2delta (deletion, cell growth assay) PMID:37787768
- mal2: mal2-1 (amino_acid_mutation, Not assayed or wild type, cell growth assay) PMID:24497846
- man1: man1delta (deletion, cell growth assay) PMID:37787768
- mas5: mas5delta (deletion, cell growth assay) PMID:37787768; mas5delta (deletion, cell growth assay) PMID:24146635; mas5delta (deletion, cell growth assay) PMID:33946513
- mbx1: mbx1delta (deletion, cell growth assay) PMID:37787768
- mce1: mce1delta (deletion, cell growth assay) PMID:37787768
- mcm7: mcm7-98 (nucleotide_mutation, Not assayed or wild type, cell growth assay) PMID:11606526
- mcs6: mcs6-S165A (amino_acid_mutation, Not assayed or wild type, cell growth assay) PMID:16428435
- med1: med1delta (deletion, cell growth assay) PMID:37787768
- med6: med6delta (deletion, cell growth assay) PMID:37787768
- met10: met10delta (deletion, cell growth assay) PMID:37787768
- mid1: mid1-2075 (amino_acid_mutation, Not assayed or wild type, cell growth assay) PMID:40161431
- mis12: mis12-GFP (fusion_or_chimera, Not assayed or wild type, cell growth assay) PMID:34849791; mis12-537 (amino_acid_mutation, cell growth assay) PMID:21324894; mis12-537 (amino_acid_mutation, Not assayed or wild type, cell growth assay) PMID:12535531; 1 more
- mis15: mis15-68 (amino_acid_mutation, Not assayed or wild type, cell growth assay) PMID:35970865
- mis4: mis4-236 (amino_acid_mutation, Not assayed or wild type, cell growth assay) PMID:39916665; mis4-242 (amino_acid_mutation, Not assayed or wild type, cell growth assay) PMID:39916665; mis4-242 (amino_acid_mutation, Not assayed or wild type, cell growth assay) PMID:23050226; 2 more
- mis6: mis6-302 (amino_acid_mutation, Not assayed or wild type, cell growth assay) PMID:24497846; mis6-302 (amino_acid_mutation, Knockdown, cell growth assay) PMID:35970865
- mkh1 (MEK kinase (MEKK) Mkh1): mkh1delta (deletion, cell growth assay) PMID:37787768; mkh1delta (deletion, cell growth assay) PMID:15821139
- mmd1 (deoxyhypusine hydroxylase): mmd1delta (deletion, cell growth assay) PMID:14767070; mmd1-1 (amino_acid_mutation, Not assayed or wild type, cell growth assay) PMID:14767070
- mmi1: mmi1-ts3 (unknown, Not assayed or wild type, cell growth assay) PMID:16823445; mmi1-ts6 (unknown, Not assayed or wild type, cell growth assay) PMID:16823445
- mob1: mob1-1 (amino_acid_mutation, Not assayed or wild type, cell growth assay) PMID:40385371; mob1-1 (amino_acid_mutation, Not assayed or wild type, cell growth assay) PMID:12354095; mob1-N1 (amino_acid_mutation, Not assayed or wild type, cell growth assay) PMID:40385371; 3 more
- mog1: mog1-3 (amino_acid_mutation, Not assayed or wild type, cell growth assay) PMID:17651922; mog1-1 (amino_acid_mutation, Not assayed or wild type, cell growth assay) PMID:17651922; mog1-6 (amino_acid_mutation, Not assayed or wild type, cell growth assay) PMID:17651922; 3 more
- mpr1: mpr1delta (deletion, cell growth assay) PMID:37787768
- mrf1: mrf1delta (deletion, cell growth assay) PMID:37787768
- mrp1: mrp1-TOs (fusion_or_chimera, Not assayed or wild type, cell growth assay) PMID:8887563; mrp1-B7 (nucleotide_mutation, Not assayed or wild type, cell growth assay) PMID:8887563; mrp1-E4 (partial_nucleotide_deletion, Not assayed or wild type, cell growth assay) PMID:8887563; 1 more
- mso1: mso1delta (deletion, cell growth assay) PMID:37787768
- msp1 (dynamin family GTPase Msp1): msp1-P300S (amino_acid_mutation, Not assayed or wild type, cell growth assay) PMID:27664110
- mtd1: mtd1delta (deletion, cell growth assay) PMID:37787768
- mug24: mug24delta (deletion, cell growth assay) PMID:37787768
- mug27: mug27delta (deletion, cell growth assay) PMID:37787768
- myo1: myo1delta (deletion, cell growth assay) PMID:26345368
- myo2: myo2-E1 (amino_acid_mutation, Not assayed or wild type, cell growth assay) PMID:25977474
- myo52: myo52delta (deletion, cell growth assay) PMID:37787768
- mzt1: mzt1-T27W (amino_acid_mutation, Not assayed or wild type, cell growth assay) PMID:23885124; mzt1-E42P (amino_acid_mutation, Not assayed or wild type, cell growth assay) PMID:23885124; mzt1-E10P (amino_acid_mutation, Not assayed or wild type, cell growth assay) PMID:23885124; 1 more
- nas6: nas6delta (deletion, cell growth assay) PMID:37787768
- nat10: nat10-447 (amino_acid_mutation, Not assayed or wild type, cell growth assay) PMID:25402480
- ndc80: ndc80-21 (amino_acid_mutation, Not assayed or wild type, cell growth assay) PMID:21256022; ndc80-NH12 (amino_acid_mutation, Not assayed or wild type, cell growth assay) PMID:23427262; ndc80-GFP (fusion_or_chimera, Not assayed or wild type, cell growth assay) PMID:34849791
- ngg1: ngg1delta (deletion, cell growth assay) PMID:21642955
- nmd5 (karyopherin): nmd5delta (deletion, cell growth assay) PMID:37787768
- not2: not2delta (deletion, microscopy) PMID:22737087
- not3: not3delta (deletion, microscopy) PMID:22737087
